Disease: optic atrophy 10
Species: Drosophila melanogaster
Database: Alliance of Genome Resources disease annotations
Description: An optic atrophy characterized by early-onset optic neuropathy and mitochondrial defects that has material basis in homozygous or compound heterozygous mutation in the RTN4IP1 gene on chromosome 6q21.
Identifier: DOID:0111434
Synonyms: OPA10; optic atrophy 10 with or without ataxia, impaired intellectual development and seizures; OPTIC ATROPHY 10 WITH OR WITHOUT ATAXIA, INTELLECTUAL DISABILITY, AND SEIZURES; optic atrophy 10 with or without ataxia, mental retardation, and seizures; RTN4IP1-RELATED CONDITION; RTN4IP1-related disorders
Parent terms: is a autosomal dominant disease; is a intellectual disability; is a visual epilepsy; is a Ataxia; is a Hereditary Optic Atrophies
Evidence codes: IEA electronic annotation

Associated genes (1):
- CG17221 (uncharacterized protein): implicated via orthology, IEA based on RTN4IP1 (Hsa)
